Organism: Homo sapiens
Source: GenCC gene-disease validity submissions

Genes (1):
- IREB2 (iron responsive element binding protein 2): strong (autosomal recessive, Labcorp Genetics (formerly Invitae)) PMID:11175792 PMID:30915432; moderate (autosomal recessive, G2P) PMID:30915432 PMID:31243445; strong (autosomal recessive, PanelApp Australia) PMID:11175792 PMID:30915432

Disease: neurodegeneration, early-onset, with choreoathetoid movements and microcytic anemia
Identifier: MONDO:0032758
